microRNA set: regulation of neuron migration
Species: Homo sapiens
Database: miEAA, miRPathDB GO Biological process mature

microRNAs (1):
- hsa-miR-604
